Organism: Homo sapiens
Source: GenCC gene-disease validity submissions

Genes (1):
- PRKACB (protein kinase cAMP-activated catalytic subunit beta): moderate (autosomal dominant, Ambry Genetics); strong (autosomal dominant, Labcorp Genetics (formerly Invitae)) PMID:33058759; strong (autosomal dominant, PanelApp Australia) PMID:33058759; strong (autosomal dominant, G2P) PMID:33058759

Disease: cardioacrofacial dysplasia 2
Identifier: MONDO:0030877
